Gene list: IPC298
Species: Homo sapiens
Database: Harmonizome dataset CCLE Cell Line Gene Mutation Profiles
Set type: cell line
Association: gene-cell line associations by mutation of gene in cell line
Measurement: gene mutation by hybrid capture sequencing

Genes (181):
AAK1, ACACA, ACACB, ADAM17, ADAM18, ADAM28, ADAM29, ADAM32, ADAMTS18, ADAMTS19, ADGRG4, AFDN, AKAP12, ALPK1, ALPK2, ALS2, ASPH, ATM, ATP13A5, ATP8B1, AURKC, BCR, BLK, CACNA1F, CARD11,
CATSPERB, CCR1, CDKN2A, CEP43, CHD9, CHL1, CLTCL1, CNTN1, CNTN5, CNTN6, COL14A1, CREB3L2, CSMD3, CTBP2, CYP3A4, DAXX, DCLK2, DDR2, DIABLO, DNAH8, DPYD, DYRK1A, EP300, EPHA3, EPHB3,
ERBB2, FBLN5, FGFR3, FGFR4, FIP1L1, FLNB, FLNC, FLT3, FLT4, FMN2, FN1, FYN, GHR, GLI2, GPR119, GPR141, GRB7, GRIA3, GRIN2B, GUCY2C, HEPH, HIF1A, HIP1, HNF1A, ILK,
INHBA, ITGB6, ITPR1, ITPR2, KALRN, KLK7, KSR1, KSR2, LAMA1, LMTK2, LRP1B, LRP2, MAF, MAML2, MAML3, MAP2K6, MAP3K1, MAP3K14, MAPK7, MAST4, MCM3AP-AS1, MET, MFSD2A, MLLT6, MMP2,
MMP8, MSH3, MTCP1, MTOR, MUSK, MYH10, MYH11, MYO18B, NCAM1, NDE1, NEK3, NEXMIF, NFATC1, NFIA, NGF, NLRP1, NOTCH4, NR1H2, NR2F1, NRAS, NSD3, NUAK1, NYNRIN, OBSCN, OR4E2,
P4HB, PAK5, PDE4DIP, PGGT1B, PIK3C2G, PIM1, PKN1, PML, PPP3CA, PRAME, PRKCH, PRKD3, PRKDC, PRKG1, PRKG2, PRP4K, PSKH2, PSMA4, PTK7, PTPRT, PXDN, RALGDS, RNASEL, ROCK2, RPS6KA6,
RUNX2, SERPINA12, SIK1, SORL1, SPEG, STAG3, STK31, TAOK2, TAOK3, TENM1, TEX14, TGFB2, TGS1, TLK1, TLR7, TMEM123, TMEM200A, TNFRSF11B, TNNI3K, TP53, TP53BP1, TP63, TRPM6, TRPM7, TRPS1,
TTN, TYRO3, UNC79, VEGFC, WLS, XPO4
